Organism: Rattus norvegicus
Source: miEAA, GO Annotations indirect mature

microRNAs (1):
- rno-miR-200a-3p

microRNA set: negative regulation of Ras protein signal transduction (GO:0046580)
